Organism: Homo sapiens
Source: Enrichr library Rummagene transcription factors
Set type: gene sets mined from supplementary tables of open-access papers
Resource: https://rummagene.com/

Genes (322):
SERPINA1, RXRA, PRKCD, ZNF729, SLC22A16, PHF19, COL15A1, LAPTM5, SPDYE4, RTN4, LYL1, PPFIBP2, MYO18A, EDDM13, FMNL1, TMEM72, LMO2, SIGLECL1, RAB24, TREML2, SLC51A, TTC7B, INPP5D, ZAR1L, DYRK1A,
PIK3CG, METTL8, SRSF10, SLC25A37, RNF149, PLD3, TBCD, TYROBP, TOX2, CALR, RARA, NUP210L, GNA15, CCM2, CD276, CNIH4, ARHGAP25, ADGRE2, TFEB, SIK3, APBB2, TRPM2, TIPARP, OLIG1, IL18RAP,
KAZALD1, KLRK1, RAB37, DGKZ, DENND4B, CTNNBIP1, DOK3, CCDC136, MYO1G, FGGY, TPM4, SMAD3, ADORA2A, PRDM7, ARL5C, P2RX1, FCGR1BP, KMT2E, DHRS7, ZC3H12A, ARHGAP22, FGL1, IFNLR1, FOXK2, TTC38,
CYTH4, PLA2G15, UBA7, VGLL4, POLR1A, MAD1L1, SAG, CORO1A, FHL3, ITPKA, TP53BP2, RCSD1, ZNF208, GSG1, NHERF1, RBMS2, ZNF821, TMEM94, LAIR1, LHFPL2, PRMT7, KLRC4-KLRK1, SIN3B, ZNF107, CEP63,
FCGR2A, CHSY1, LAX1, GNB5, TSPAN18, FNTB, AUNIP, NUDT7, CHURC1-FNTB, MIS18BP1, DUS2, RBPJ, F2RL3, FGFR1, RNF144A, MOB1A, LMNA, LRMDA, TRABD, SCAMP2, ARHGEF2, GNG2, METTL9, MGLL, NINJ2,
RGS18, CHST12, LST1, KCNAB2, ZC3H4, MZB1, DNAH14, SLC38A12, PRDM9, STYK1, NCOA3, HECW2, PPP1R27, PPCDC, P4HA2, RIN3, ST3GAL1, FCGR1A, ARID5A, M1AP, ACSL3, SLFN12, GYPC, ZNF99, LAIR2,
MEF2C, TM6SF1, ITGB2, PFKFB3, INSC, MAP1LC3B, FGR, LRCH1, MYH9, TK2, CBFA2T3, PTCH1, PIK3R1, PITPNM2, ARSG, FBXO38, TFAP2E, MYB, GMFG, TMCC1, MFAP4, CAP1, CDCA7, USP15, BIN1,
DAGLB, RPS6KA1, ATXN7, CUEDC1, XRCC1, HHEX, TRAF3IP3, ADD3, PLEK, OPTN, CPXM1, GCNT1, LAT2, ZMIZ1, PIK3CB, FIGNL2, QPRT, ADGB, AGTRAP, GRK2, SLFN12L, PNRC2, H6PD, GHDC, RAB27A,
ERLIN1, ESYT1, TBPL1, MS4A7, IGF1R, ANKRD44, CD53, XYLT1, USP6NL, ADAM8, ACOT11, GPN3, ACAD10, LGALS12, HCST, ARHGAP4, TACC1, ABCA2, SIGLEC24P, SIGLEC1, CD82, CHD9, ARRDC1, PLEC, NCOR2,
DENND3, NDRG1, MAP1LC3B2, STX1A, ANPEP, TRIM38, TMIE, IL1RAP, EEPD1, MOB3A, NIBAN3, GPN1, ADGRE5, ITGA4, HPCAL1, ZNF91, PTGDR, WT1, ATP6V0A1, LYVE1, PLXND1, CELF2, MGRN1, PPP1R18, LPXN,
LAMB3, TRAK1, HNRNPM, CDC42EP3, ALAS1, GPT2, ADCY7, SPECC1, ASCC2, IPCEF1, MS4A3, CCND3, RASSF1, CREB3L2, NLRC5, VPS53, PPP2R5C, KCNN4, SH3BP1, CD300A, PRAM1, APBB1IP, SLA, CAT, SUN2,
ARHGEF18, EFHD2, PLCL2, F10, STOM, ATG13, FCGRT, SMG6, SIPA1, NFE2, COXFA4, SRBD1, CD244, SLC17A9, LUZP1, ZNF880, INTS8, CDC42SE2, PLEKHA7, VSIR, SIDT1, BPI, IKBKE, C1QTNF4, EMILIN1,
USP3, SEMA4D, ATP13A2, COX7A2L, AIM2, ACOX2, PPM1F, GAS7, ADGRE1, MRPL34, DYSF, JADE2, PTPRE, IGFBP7, TG, NUDT5, BCL3, LIMS1, PLPP3, MIDEAS, NLRP3, KCTD5

Set: PMC9288051-13046 2022 2428 MOESM12 ESM.xlsx-common-common Genes Bound By LYL1 At Its Promoter Regions In AML Cell Line NB4 HL-60 And Kasumi-1 LYL1
Study: PMC9288051
